Transcription factor: HMGN3 (high mobility group nucleosomal binding domain 3)
Species: Homo sapiens
Database: ChEA3 tissue library, prostate
Content: genes co-expressed with the factor in samples of this tissue

Co-expressed genes (300):
UQCRB TOMM7 LAMTOR4 BRK1 SNX3 EIF3H POLR2J PSMB1 SEM1 COXFA4 CUTA ZMAT2 RPP21 TMA7 SF3B5 COX5B NEDD8 PCMT1 PFDN5 TOMM6 SNRPG MRPL32 LSM3 RWDD1 LSM5
ATP6V1G2 RNF5 DYNLT1 NDUFB3 MPC1 DECR1 CNPY4 MTERF3 THOC7 ARF5 HINT1 ENY2 RPS11 MDH1 ATP5ME GCK RPL34 SNRPB2 NFU1 RNF181 PFDN1 FAM32A TAF11 NDUFA13 RPS12
TOP1MT SUMO1 SUCLG1 TMEM242 RNF146 CCDC28A LMBRD1 KATNA1 RPS20 ARL6IP5 RPL10A MRPS9 DCTN3 TPRKB COMMD6 HSF2 ANKMY2 GNPAT PFDN6 FIG4 DDAH2 SMIM29 LSM2 YAE1 ATP6V0E1
APOM EDF1 COX7A2L ARPC3 MTRES1 ATP5MF MRFAP1L1 CCDC12 NDUFA2 SRP9 HIGD2A TBCC COX7C RPL24 UBA3 VMA22 SNRPC SEC13 CCZ1B DAD1 RTRAF FGF17 VDAC3 IFTAP BOD1
NDUFC2 DPY30 SNX14 ZBED8L SUMO2 PDHB COX17 COPS4 OST4 CENPW NIPSNAP2 CLDN22 TTC1 NHP2 RPL29 USF1 HDAC2 FRG1 VAMP8 TCEAL1 COX7A2 EIF3G ATP5PF MRPL27 UXT
CRIP3 SEC61G RP9 TMEM14C SNRPF RP11-577H5.1 NDUFC1 NDUFB2 SERF2 DYNLL1 MRPS21 TMCO1 BLVRA UBXN1 BTF3 ISCU KGD4 PRRT1 ATRAID THAP1 ZNF815P TMEM9 DLX5 EEF1B2 OPN1SW
NDUFA1 PSMA2 POLR2G TBCA CRYGN ATP6V1F GSTK1 KCNK17 CHMP2A LRRC73 PDCD2 HPF1 CLIC1 COX6A1 COPS9 ZNF34 ITGB1BP1 NDUFB8 CASP6 CHCHD1 CHCHD2 ARMCX6 GTF2H4 UBTD2 DEFA4
UQCRC1 RPS27A MKRN1 FAU AP3S1 SNRPD2 NDUFA10 GTF3C6 TRIM50 LMAN2 VCF2 C6orf136 PRADC1 ZBED10P UNC5CL PRRT4 CALM2 UBL5 RPS7 RP1-199J3.5 DEMA1 MRPS18C RBIS MORN2 TAF7
AC072052.7 PEX3 TWF2 SRP14 ERICH5 HS3ST5 EEF1E1 NDUFS4 DXO MRPS24 ATP5PO WDR83OS HOXA2 NOAZFP TMEM126B COPS8 RNF7 CAMP RBM22 SKP1 UBE2E3 MRPL14 MALSU1 DEFA1 ERCC3
CCL26 UFC1 C1D SARNP DDX41 EIF3E IDH3B RPL37 MRPS34 RPL12P25 SMIM19 SOD1 BEX3 RPL36AL ATP5MC2 RPS17 HARS2 EIF1B TRMT10C ABT1 HEY2 MRPL33 RP11-15K19.2 DEFA3 NSUN5P2
SRI H2AZ2 RPS23 RPS14 RP1-302G2.5 DEF6 NAA38 LAMTOR2 TMEM120A ZUP1 NDUFA11 SAP25 ARL6IP4 CCDC126 SLC25A38 VPS28 TRMT112 IMMT TIPRL PET100 COQ2 RP11-674E16.1 NME2 MRPL18 ZC4H2
EIF4E2 RPL26L1 RAMP3 MRPL1 ARPC4 SLC35B3 ACP1 HTR3C NME8 OSTC NEUROG2 RPE65 SPCS1 CHCHD3 HSBP1 ARMC2 PRDX6 SNRNP27 C12orf75 CHMP7 COA3 IGKV5-2 RP11-578O24.2 ELP6 MED7
